Organism: Danio rerio
Source: Gene Ontology annotations
Aspect: molecular function
Evidence codes: IBA biological aspect of ancestor; ISS sequence or structural similarity

Genes annotated directly (5):
- slc38a9 (solute carrier family 38 member 9): enables, ISS
- slc7a14a (solute carrier family 7 member 14a): enables, IBA
- slc7a3b (solute carrier family 7 member 3b): enables, IBA
- slc7a3a (solute carrier family 7 member 3a): enables, IBA
- slc38a2 (solute carrier family 38 member 2): enables, ISS

Further genes annotated to more specific terms (80):
- slc6a1a (solute carrier family 6 member 1a)
- grin1b (glutamate ionotropic receptor NMDA type subunit 1b)
- grid1b (glutamate ionotropic receptor delta type subunit 1b)
- slc7a8a (solute carrier family 7 member 8a)
- slc6a15 (solute carrier family 6 member 15)
- slc7a6 (solute carrier family 7 member 6)
- slc17a6b (solute carrier family 17 member 6b)
- si:dkeyp-120h9.1 (si:dkeyp-120h9.1)
- tmem44 (transmembrane protein 44)
- slc25a29 (solute carrier family 25 member 29)
- slc7a2 (solute carrier family 7 member 2)
- grin1a (glutamate ionotropic receptor NMDA type subunit 1a)
- slc38a6 (solute carrier family 38 member 6)
- slc7a9 (solute carrier family 7 member 9)
- slc38a8a (solute carrier family 38 member 8a)
- gria2a (glutamate ionotropic receptor AMPA type subunit 2a)
- grin2ab (glutamate ionotropic receptor NMDA type subunit 2A b)
- grin3ba (glutamate ionotropic receptor NMDA type subunit 3B a)
- si:ch211-117c9.5 (si:ch211-117c9.5)
- slc6a22.1 (solute carrier family 6 member 22, tandem duplicate 1)
- grik2 (glutamate ionotropic receptor kainate type subunit 2)
- slc7a10b (solute carrier family 7 member 10b)
- slc16a10 (solute carrier family 16 member 10)
- grik1b (glutamate ionotropic receptor kainate type subunit 1b)
- slc38a7 (solute carrier family 38 member 7)
- grik5 (glutamate ionotropic receptor kainate type subunit 5)
- si:ch211-132b12.3 (si:ch211-132b12.3)
- slc6a1l (solute carrier family 6 member 1, like)
- grin3a (glutamate ionotropic receptor NMDA type subunit 3A)
- slc7a10a (solute carrier family 7 member 10a)
- slc17a6a (solute carrier family 17 member 6a)
- slc66a1 (solute carrier family 66 member 1)
- slc1a2b (solute carrier family 1 member 2b)
- zgc:158427 (zgc:158427)
- slc6a6a (solute carrier family 6 member 6a)
- grik4 (glutamate ionotropic receptor kainate type subunit 4)
- si:ch211-251b21.1 (si:ch211-251b21.1)
- mfsd12a (major facilitator superfamily domain containing 12a)
- slc38a4 (solute carrier family 38 member 4)
- grik3 (glutamate ionotropic receptor kainate type subunit 3)
- grin2bb (glutamate ionotropic receptor NMDA type subunit 2B b)
- grid2 (glutamate ionotropic receptor delta type subunit 2)
- si:ch73-352p4.8 (si:ch73-352p4.8)
- slc15a4 (solute carrier family 15 member 4)
- si:ch211-132b12.6 (si:ch211-132b12.6)
- slc25a22a (solute carrier family 25 member 22a)
- slc25a15b (solute carrier family 25 member 15b)
- slc7a5 (solute carrier family 7 member 5)
- slc1a6 (solute carrier family 1 member 6)
- slc6a14 (solute carrier family 6 member 14)
- grik1a (glutamate ionotropic receptor kainate type subunit 1a)
- grin3bb (glutamate ionotropic receptor NMDA type subunit 3B b)
- slc43a1a (solute carrier family 43 member 1a)
- si:ch211-283g2.1 (si:ch211-283g2.1)
- slc6a19a.2 (solute carrier family 6 member 19a, tandem duplicate 2)
- grin2db (glutamate ionotropic receptor NMDA type subunit 2D b)
- grik6 (glutamate receptor, ionotropic, kainate 6)
- grin2da (glutamate ionotropic receptor NMDA type subunit 2D a)
- slc7a8b (solute carrier family 7 member 8b)
- slc7a11 (solute carrier family 7 member 11)
- slc15a1b (solute carrier family 15 member 1b)
- slc6a8 (solute carrier family 6 member 8)
- slc7a1a (solute carrier family 7 member 1a)
- grin2ca (glutamate receptor, ionotropic, N-methyl D-aspartate 2Ca)
- slc38a5a (solute carrier family 38 member 5a)
- slc17a7b (solute carrier family 17 member 7b)
- si:ch211-132b12.2 (si:ch211-132b12.2)
- grin2aa (glutamate ionotropic receptor NMDA type subunit 2A a)
- si:dkey-126h10.1 (si:dkey-126h10.1)
- slc38a11 (solute carrier family 38 member 11)
- grin2ba (glutamate ionotropic receptor NMDA type subunit 2B a)
- slc25a22b (solute carrier family 25 member 22b)
- si:ch211-264f5.8 (si:ch211-264f5.8)
- grid1a (glutamate ionotropic receptor delta type subunit 1a)
- grin2cb (glutamate ionotropic receptor NMDA type subunit 2C b)
- slc25a38a (solute carrier family 25 member 38a)
- slc25a38b (solute carrier family 25 member 38b)
- slc25a26 (solute carrier family 25 member 26)
- gria3b (glutamate ionotropic receptor AMPA type subunit 3b)
- slc17a8 (solute carrier family 17 member 8)

GO term: amino acid transmembrane transporter activity
Enables the transfer of amino acids from one side of a membrane to the other. Amino acids are organic molecules that contain an amino group and a carboxyl group.
Identifier: GO:0015171
Synonyms: amino acid permease activity
Parent terms: is a transmembrane transporter activity
Child terms with annotated genes: glutamate-gated receptor activity (27); amino acid:monoatomic cation symporter activity (17); acidic amino acid transmembrane transporter activity (10); basic amino acid transmembrane transporter activity (11); neutral L-amino acid transmembrane transporter activity (20); L-amino acid transmembrane transporter activity (37); gamma-aminobutyric acid transmembrane transporter activity (11); amino acid:monoatomic cation antiporter activity (1); S-adenosyl-L-methionine:S-adenosyl-L-homocysteine antiporter activity (1)
